response to astaxanthin
Mus musculus, Gene Ontology annotations

Any process that results in a change in state or activity of a cell or an organism (in terms of movement, secretion, enzyme production, gene expression, etc.) as a result of an astaxanthin stimulus.

Identifier: GO:1905217
Synonyms: response to (3S,3'S)-3,3'-dihydroxy-beta,beta-carotene-4,4'-dione
Parent terms: is a response to lipid
Aspect: biological process
Evidence codes: IEA electronic annotation; ISO sequence orthology

Genes annotated directly (1):
- F7 (coagulation factor VII): involved in, ISO; IEA
